Corneal Pannus
Homo sapiens, Harmonizome dataset DisGeNET Gene-Disease Associations

Link: https://www.disgenet.org/browser/0/1/0/C0155094
Set type: disease
Association: gene-disease associations curated from genetic association studies
Measurement: genetic association by data aggregation from genome-wide association and other genetic association studies

Genes (64):
- ADAMTS12 (ADAM metallopeptidase with thrombospondin type 1 motif 12)
- HES1 (hes family bHLH transcription factor 1)
- CD40 (CD40 molecule)
- MAP3K7 (mitogen-activated protein kinase kinase kinase 7)
- GLI1 (GLI family zinc finger 1)
- PTHLH (parathyroid hormone like hormone)
- TNF (tumor necrosis factor)
- ICAM1 (intercellular adhesion molecule 1)
- TSPO (translocator protein)
- IL17A (interleukin 17A)
- CXCL8 (C-X-C motif chemokine ligand 8)
- CDH11 (cadherin 11)
- IL1B (interleukin 1 beta)
- COL18A1 (collagen type XVIII alpha 1 chain)
- NOS2 (nitric oxide synthase 2)
- IL9 (interleukin 9)
- CD46 (CD46 molecule)
- S100A4 (S100 calcium binding protein A4)
- TNFSF10 (TNF superfamily member 10)
- PPAN-P2RY11 (PPAN-P2RY11 readthrough)
- MMRN1 (multimerin 1)
- HOXC6 (homeobox C6)
- IL13 (interleukin 13)
- CD68 (CD68 molecule)
- NR2C2 (nuclear receptor subfamily 2 group C member 2)
- PROC (protein C, inactivator of coagulation factors Va and VIIIa)
- IER3 (immediate early response 3)
- MMP2 (matrix metallopeptidase 2)
- VEGFA (vascular endothelial growth factor A)
- ADAMTS5 (ADAM metallopeptidase with thrombospondin type 1 motif 5)
- ADM (adrenomedullin)
- PAX6 (paired box 6)
- PPAN (peter pan homolog)
- CD19 (CD19 molecule)
- TNFRSF11B (TNF receptor superfamily member 11b)
- CTSK (cathepsin K)
- IL17B (interleukin 17B)
- CRP (C-reactive protein)
- ADAMTS4 (ADAM metallopeptidase with thrombospondin type 1 motif 4)
- F3 (coagulation factor III, tissue factor)
- IGFBP7 (insulin like growth factor binding protein 7)
- IL1A (interleukin 1 alpha)
- IL9R (interleukin 9 receptor)
- FN1 (fibronectin 1)
- TIMP2 (TIMP metallopeptidase inhibitor 2)
- VEGFC (vascular endothelial growth factor C)
- ISYNA1 (inositol-3-phosphate synthase 1)
- TNFSF11 (TNF superfamily member 11)
- MMP14 (matrix metallopeptidase 14)
- MMP3 (matrix metallopeptidase 3)
- TIMP3 (TIMP metallopeptidase inhibitor 3)
- GPR39 (G protein-coupled receptor 39)
- CAV1 (caveolin 1)
- CTHRC1 (collagen triple helix repeat containing 1)
- ITGA2 (integrin subunit alpha 2)
- TRAP
- FGF2 (fibroblast growth factor 2)
- ADAMTS3 (ADAM metallopeptidase with thrombospondin type 1 motif 3)
- ADIPOQ (adiponectin, C1Q and collagen domain containing)
- NOTCH1 (notch receptor 1)
- ADAM8 (ADAM metallopeptidase domain 8)
- MMP9 (matrix metallopeptidase 9)
- TIMP1 (TIMP metallopeptidase inhibitor 1)
- MTOR (mechanistic target of rapamycin kinase)
